nuclear pore
Dictyostelium discoideum, Gene Ontology annotations

A protein complex providing a discrete opening in the nuclear envelope of a eukaryotic cell, where the inner and outer nuclear membranes are joined.

Identifier: GO:0005643
Synonyms: NPC; nuclear pore complex; nucleopore
Parent terms: is a nuclear protein-containing complex; part of nuclear envelope
Child terms with annotated genes: nuclear pore outer ring (6); nuclear pore inner ring (5); nuclear pore central transport channel (8); nuclear pore cytoplasmic filaments (4); nuclear pore nuclear basket (3); nuclear pore transmembrane ring (1)
Aspect: cellular component
Evidence codes: IBA biological aspect of ancestor; IDA direct assay; IEA electronic annotation; ISS sequence or structural similarity

Genes annotated directly (10):
- DDB_G0269502 (hypothetical protein): part of, ISS; IBA; IEA
- nup98 (hypothetical protein): part of, IEA; ISS
- DDB_G0279039 (hypothetical protein): part of, IBA; IEA
- DDB_G0288073 (hypothetical protein): part of, IDA PMID:36857168; IBA
- xpo7 (RAN binding protein 16): part of, IBA; IEA
- nup62 (nuclear pore protein): part of, IEA; ISS
- sec13 (WD40 repeat-containing protein): part of, ISS; IEA
- DDB_G0284355 (hypothetical protein): part of, IDA PMID:36857168
- nup93 (nucleoporin 93): part of, IEA; IBA
- nup107 (nucleoporin 107): part of, IEA; ISS

Genes annotated directly: part of, IEA (14):
- DDB_G0267918 (hypothetical protein)
- DDB_G0272294 (hypothetical protein)
- DDB_G0273285 (hypothetical protein)
- DDB_G0273795 (hypothetical protein)
- DDB_G0274915 (hypothetical protein)
- DDB_G0276109 (hypothetical protein)
- DDB_G0279045 (hypothetical protein)
- DDB_G0289573 (hypothetical protein)
- nup133 (nucleoporin 133)
- nup155 (nucleoporin 155)
- nup43 (WD40 repeat-containing protein)
- nup54 (nucleoporin 54)
- nup85 (nucleoporin 85)
- nutf2 (nuclear transport factor 2)

Genes annotated directly: part of, IBA (12):
DDB_G0276779, DDB_G0278271, DDB_G0279765, DDB_G0293534, DDB_G0293878, nup210, rae1, ranA, ranB, ranbp1, xpo4, xpot

Further genes annotated to more specific terms (4):
- DDB_G0281367 (hypothetical protein)
- DDB_G0272200 (hypothetical protein)
- DDB_G0268246 (hypothetical protein)
- DDB_G0277257 (hypothetical protein)
